Organism: Homo sapiens
Source: DisGeNET, all sources
Class: Anatomical Abnormality

Score 0.3 or more (7):
CDH2, MAB21L1, MED13, APC2, WDR37, FBXW11, P4HTM

Score 0.1 to 0.3 (47):
APOE ABCC6 ATP2B2 CACNA1F CAMK2A CAMK2B CHM CNGA3 COL11A2 CYP24A1 GBA1 GJB2 GNAT2 LAMA3 MPZ NAGA NOTCH3 PDGFRB PEX6 PEX14 PRRX1 PRKAR1A PROC PTPN11 RBP4
RP2 MAP3K7 TSPYL1 TYR NR2E3 ZFYVE26 IMPG2 CNGB3 SLC6A20 RPGRIP1 ALS2 TRPV4 NYX CDH23 WNT10A RDH12 SLC36A2 FFAR4 SLC6A19 TUBB2B IFITM5 CRPPA

Score below 0.1, mostly text-mined (2):
- GRIP1 (glutamate receptor interacting protein 1)
- CHMP4B (charged multivesicular body protein 4B)

Disease: Abnormality of the eye
UMLS: C4316870
